Organism: Homo sapiens
Source: DisGeNET, all sources
Class: Disease or Syndrome

Score 0.3 or more (6):
FGFR1, ANOS1, FGF8, CHD7, PROK2, PROKR2

Score 0.1 to 0.3 (2):
GNRHR UBA6-DT

Disease: Kallmann Syndrome 2 (disorder)
UMLS: C1563720
